Organism: Homo sapiens
Source: Enrichr library Rummagene signatures
Set type: gene sets mined from supplementary tables of open-access papers
Resource: https://rummagene.com/

Labelled up (36):
- SLC12A2 (solute carrier family 12 member 2)
- RPS5 (ribosomal protein S5)
- NUSAP1 (nucleolar and spindle associated protein 1)
- CIT (citron rho-interacting serine/threonine kinase)
- TRIP13 (thyroid hormone receptor interactor 13)
- TSFM (Ts translation elongation factor, mitochondrial)
- FOXM1 (forkhead box M1)
- KNTC1 (kinetochore associated 1)
- RPL6 (ribosomal protein L6)
- KRT6A (keratin 6A)
- PBK (PDZ binding kinase)
- RPLP0P6 (ribosomal protein lateral stalk subunit P0 pseudogene 6)
- LIPG (lipase G, endothelial type)
- RFC5 (replication factor C subunit 5)
- POP5 (POP5 ribonuclease P/MRP subunit)
- TMPO (thymopoietin)
- RPLP0 (ribosomal protein lateral stalk subunit P0)
- CDCA7 (cell division cycle associated 7)
- SNRPD2 (small nuclear ribonucleoprotein D2 polypeptide)
- GMNN (geminin DNA replication inhibitor)
- ZNF185 (zinc finger protein 185 with LIM domain)
- SHMT2 (serine hydroxymethyltransferase 2)
- BUB1B (BUB1 mitotic checkpoint serine/threonine kinase B)
- CDK2 (cyclin dependent kinase 2)
- NUP37 (nucleoporin 37)
- ECT2 (epithelial cell transforming 2)
- SDHAF3 (succinate dehydrogenase complex assembly factor 3)
- KIF11 (kinesin family member 11)
- HACD3 (3-hydroxyacyl-CoA dehydratase 3)
- ILF3 (interleukin enhancer binding factor 3)
- KRT6B (keratin 6B)
- KRT6C (keratin 6C)
- TROAP (trophinin associated protein)
- TIMELESS (timeless circadian regulator)
- MCM3 (minichromosome maintenance complex component 3)
- GGCT (gamma-glutamylcyclotransferase)

Set: PMC9279158-41588 2022 1100 MOESM3 ESM.xlsx-Supplementary Table 4-Pek KRAS Mut UP
Study: PMC9279158
